# Right bundle branch block

Organism: Homo sapiens
Source: Enrichr library Jensen DISEASES
Set type: genes associated with a disease
Resource: http://diseases.jensenlab.org/

Genes (10):
TRPM4, GJA5, DSG4, AOPEP, SV2A, EMD, MSTO1, SCGB1D2, NACC2, CHD4
